Disease: Hypoketotic hypoglycemia
Species: Homo sapiens
Database: DisGeNET, all sources
UMLS: C1856438
Class: Finding

Score 0.1 to 0.3 (15):
ACADVL, AKT2, SLC25A20, CPT1A, CPT2, GCK, HADHA, HADHB, HADH, HNF4A, KCNJ11, ABCC8, HNF1A, UCP2, DOLK
